# FASTK

Organism: Homo sapiens
Source: Harmonizome dataset Pathway Commons Protein-Protein Interactions
Set type: interacting protein
Association: protein-protein associations from low-throughput or high-throughput protein-protein interaction data
Measurement: association by data aggregation

Fas-activated serine/threonine kinase. The protein encoded by this gene is a member of the serine/threonine protein kinase family. This kinase was shown to be activated rapidly during Fas-mediated apoptosis in Jurkat cells. In response to Fas receptor ligation, it phosphorylates TIA1, an apoptosis-promoting nuclear RNA-binding protein. The encoded protein is a strong inducer of lymphocyte apoptosis. Two transcript variants encoding different isoforms have been found for this gene. Other variants exist, but their full-length natures have not yet been determined. [provided by RefSeq, Jul 2008] (NCBI Entrez Gene Database, 10922)

Genes (9):
- CALCOCO2 (calcium binding and coiled-coil domain 2)
- CRK (CRK proto-oncogene, adaptor protein)
- HSP90AA1 (heat shock protein 90 alpha family class A member 1)
- HSP90AB1 (heat shock protein 90 alpha family class B member 1)
- MDFI (MyoD family inhibitor)
- RBPMS (RNA binding protein, mRNA processing factor)
- TIA1 (TIA1 cytotoxic granule associated RNA binding protein)
- TNKS2 (tankyrase 2)
- UBC (ubiquitin C)

Link: http://www.ncbi.nlm.nih.gov/gene/10922
